1-phosphatidylinositol binding
Candida albicans SC5314, Gene Ontology annotations

Binding to a phosphatidylinositol, a glycophospholipid with its sn-glycerol 3-phosphate residue is esterified to the 1-hydroxyl group of 1D-myo-inositol.

Identifier: GO:0005545
Parent terms: is a phospholipid binding
Aspect: molecular function
Evidence codes: IBA biological aspect of ancestor; IEA electronic annotation

Genes annotated directly (1):
- CAALFM_C400590CA (uncharacterized protein): enables, IEA; IBA
